Organism: Rattus norvegicus
Source: miRDB v6.0
Method: targets predicted by MirTarget, scored from 50 to 100; a score above 80 is most likely real

Predicted targets, score 80 to 90 (60):
Aak1, Abhd10, Acadm, Adam30, Adamts12, Asah2, Capn6, Carf, Cldn1, Cldn18, Col6a2, Ctse, Daam1, Desi1, Eny2, Fn1, Foxp4, Golga3, Gtf3c4, Hao1, Kctd9, Lats1, Lipt2, Mapre2, Mboat7,
Mrpl3, Mrps14, Msx2, Ndst2, Ndufaf4, Nfu1, Parpbp, Pcsk1, Pear1, Pip4k2a, Plbd1, Pnn, Ppic, Ppm1b, Prph2, Psenen, Scrg1, Slc39a13, Smap2, Sostdc1, Specc1, Stap1, Stim1, Stk10, Stx16,
Svip, Sycp1, Them7, Tmed5, Tmx1, Tnpo2, Tnrc6b, Usb1, Usp13, Yipf5

Predicted targets, score 90 to 100 (29):
- Nalcn (sodium leak channel, non-selective)
- Zmynd11 (zinc finger, MYND-type containing 11)
- Slc41a3 (solute carrier family 41, member 3)
- Wbp11 (WW domain binding protein 11)
- Ccdc166 (coiled-coil domain containing 166)
- Ube2z (ubiquitin-conjugating enzyme E2Z)
- Stard13 (StAR-related lipid transfer domain containing 13)
- Obp1f (odorant binding protein I f)
- Crot (carnitine O-octanoyltransferase)
- Pkia (cAMP-dependent protein kinase inhibitor alpha)
- Tmem182 (transmembrane protein 182)
- Igf1r (insulin-like growth factor 1 receptor)
- F13a1 (coagulation factor XIII A1 chain)
- Kmt5b (lysine methyltransferase 5B)
- Arid3b (AT-rich interaction domain 3B)
- Kprp (keratinocyte proline-rich protein)
- Cnot7 (CCR4-NOT transcription complex, subunit 7)
- Wdr6 (WD repeat domain 6)
- Plagl1 (PLAG1 like zinc finger 1)
- Ptprn2 (protein tyrosine phosphatase, receptor type N2)
- Gabra5 (gamma-aminobutyric acid type A receptor subunit alpha 5)
- Ywhaz (tyrosine 3-monooxygenase/tryptophan 5-monooxygenase activation protein, zeta)
- Zdhhc18 (zDHHC palmitoyltransferase 18)
- Klf1 (KLF transcription factor 1)
- Palb2 (partner and localizer of BRCA2)
- Cep41 (centrosomal protein 41)
- Fcer1a (Fc epsilon receptor Ia)
- Rab11a (RAB11a, member RAS oncogene family)
- Klrc2 (killer cell lectin like receptor C2)

Transcript models since retired from RefSeq, score 80 or more (1):
- NM_001106466

microRNA: rno-miR-3564
